Transcription factor: AHDC1 (AT-hook DNA binding motif containing 1)
Species: Homo sapiens
Database: ChEA3 tissue library, colon
Content: genes co-expressed with the factor in samples of this tissue

Co-expressed genes (300):
ATN1, SETD1A, ATXN2L, SKI, BCL9L, RAI1, MAP2K7, PTMS, PRRC2A, MLLT1, MTSS2, ZNF512B, LTBP3, TUBG2, PRR12, NCOR2, HCFC1, TNPO2, WIZ, NACC1, CIC, LDB1, KLC2, GAS2L1, ZDHHC8,
LAMA5, ERF, HSF1, PACSIN3, FOXP4, POM121C, SUFU, BCORL1, PTOV1, BAG6, FXR2, PLEKHM2, FBRSL1, FZR1, NLGN2, TOX2, PNMA1, STRN4, PIP5K1C, LZTS2, SGSM2, TRIM28, PCNX3, SLC4A2, ANKRD52,
POM121, MRFAP1, CNOT3, POLR2A, UBAP2L, PPP6R1, SAMD4B, ENTREP3, ANO8, CHERP, EPS15L1, PHRF1, FBXL19, ZNF503, MGRN1, PIEZO1, ADGRL1, SF1, NXN, SEPTIN9, GLIS2, PDLIM7, KHSRP, SOX12, SH3GL1,
KCNQ4, SPINDOC, SNAPC4, PTPRS, XAB2, PCGF2, DBNDD1, RPAP1, CPSF1, MARK4, ACTR1A, SEMA4C, TMEM132A, WBP2, FLYWCH1, GRINA, ARHGAP39, GIT1, CD276, PRRC2B, CDR2L, SLC12A4, SIN3B, SF3A1, ZNF628,
BOK, ZNF598, CUEDC1, PLXNB3, AP2A1, TMEM240, MLF2, USP11, LSM10, UBE2O, AC138969.4, CTXN1, FUS, ISYNA1, CARM1, DPP9, SYNGAP1, GDI1, LRFN3, CSNK1E, CRAMP1, PPRC1, DBN1, SLC16A3, U2AF2,
INTS1, NELFB, ANKRD11, CIZ1, TRIM47, PRKACA, CCDC124, GANAB, FARSA, RELA, PALM, MAFG, CBX6, LINGO1, PUF60, KMT2B, MPP2, MECP2, DOT1L, GTF3C1, CTIF, GDPD5, SZRD1, SMARCA4, LRFN1,
PHF2, CENPBD2P, PHC2, RING1, BCKDK, P3H3, SYMPK, KLF16, ZC3H18, FGFR1, PLEKHN1, HGS, INPP5E, ARHGEF19, PRKCSH, ZNF865, ATP13A1, SRF, ASB1, CALHM2, PTBP1, GNB3, ROR2, AGRN, TCF3,
BRD3, FAM219A, ZNF384, ABCA2, EPN2, GSK3A, ABCC1, EMD, SCRIB, FBXL16, RNF208, ANKRD13B, NAT14, SCYL1, TMEM256-PLSCR3, PLOD1, SLC25A22, TLX3, MAP4, FGFRL1, LRSAM1, PAX2, CNTROB, ACD, TRAF7,
PKN3, DVL3, CDC34, CDC25B, AP3D1, MAP3K6, NUMBL, TBC1D10B, MAF1, CRTC1, APBB1, NFIC, PERM1, ARHGDIA, DAG1, SLC41A1, DLG4, BOP1, POMGNT2, MMP17, ADAM11, BRSK1, PABPC4, ELFN2, PHC1P1,
CRTC3, KLHL17, ULK1, WDR6, ANAPC2, MSLNL, NAP1L5, VARS1, POLL, RBM14, FBRS, DVL1, EEF1A2, EVA1B, TMEM151A, KIRREL1, NFKB2, ARHGEF17, MDFI, PSMC5, DPH2, RANGAP1, FSCN1, PTDSS2, ATXN7L2,
CFAP46, TUBG1, DDX54, CERS4, FASN, REXO1, DMWD, PFKP, MAML1, FGD1, GNA12, MTCL2, MAP1S, SHISA8, HEYL, SETD1B, LMTK3, NKX2-8, HNRNPA0, MAPK11, PLEKHH3, QSOX2, ASPNAT, MAPK12, PLCG1,
B4GALNT4, ELAVL1, RAB3IL1, SH3PXD2B, CDC42EP1, SLC26A11, SRCAP, LRRC3, PCBP4, WASF1, PRPF8, MEN1, SCNN1D, POLRMT, CD81, PHC1, C11orf68, NYAP1, CSNK1G2, TACC3, FBXO10, SDC3, MEIS3, DNAAF5, ASIC3
